Gene list: PRKRIR
Species: Homo sapiens
Database: Harmonizome dataset Pathway Commons Protein-Protein Interactions
Description: protein-kinase, interferon-inducible double stranded RNA dependent inhibitor, repressor of (P58 repressor).  (NCBI Entrez Gene Database, 5612)
Link: http://www.ncbi.nlm.nih.gov/gene/5612
Set type: interacting protein
Association: protein-protein associations from low-throughput or high-throughput protein-protein interaction data
Measurement: association by data aggregation

Genes (22):
- RAE1 (ribonucleic acid export 1)
- AURKB (aurora kinase B)
- MAX (MYC associated transcriptional regulator X)
- KIF2A (kinesin family member 2A)
- EIF2AK2 (eukaryotic translation initiation factor 2 alpha kinase 2)
- DNAJC3 (DnaJ heat shock protein family (Hsp40) member C3)
- MYC (MYC proto-oncogene, bHLH transcription factor)
- RASSF2 (Ras association domain family member 2)
- RASSF4 (Ras association domain family member 4)
- SAV1 (salvador family WW domain containing protein 1)
- RUNDC3B (RUN domain containing 3B)
- PASK (PAS domain containing serine/threonine kinase)
- MOB1A (MOB kinase activator 1A)
- TSPYL1 (TSPY like 1)
- UBC (ubiquitin C)
- KIF2C (kinesin family member 2C)
- PLK1 (polo like kinase 1)
- TP53 (tumor protein p53)
- RIGI (RNA sensor RIG-I)
- STK3 (serine/threonine kinase 3)
- STK4 (serine/threonine kinase 4)
- EIF2S1 (eukaryotic translation initiation factor 2 subunit alpha)
